Organism: Drosophila melanogaster
Source: Alliance of Genome Resources disease annotations
Evidence codes: IEA electronic annotation

Associated genes (1):
- Cpr (Cytochrome P450 reductase): implicated via orthology, IEA based on POR (Hsa)

Disease: Antley-Bixler syndrome with disordered steroidogenesis
An Antley-Bixler syndrome that is characterized at birth or prenatally by malformations and deformities affecting the majority of the skeleton and other areas of the body with autosomal recessive inheritance of the FGFR2 gene.
Identifier: DOID:0050462
Synonyms: ABS1; Antley-Bixler syndrome, autosomal dominant; Antley-Bixler syndrome like phenotype with disordered steroidogenesis; Antley-Bixler Syndrome with Genital Anomalies and Disordered Steroidogenesis; Congenital Adrenal Hyperplasia Due To Apparent Combined P450c17 and P450c21 Deficiency; POR deficiency
Parent terms: is a autosomal recessive disease; is a Antley-Bixler syndrome; is a Urogenital Abnormalities
